Organism: Homo sapiens
Source: Biocyc, Enrichment Map gene sets

Genes (4):
FADS2, ELOVL5, HSD17B12, ELOVL2

Pathway: docosahexaenoate biosynthesis IV (4-desaturase, mammals)
Identifier: PWY-7727
